# euchromatin

Organism: Candidozyma auris
Source: Gene Ontology annotations
Aspect: cellular component
Evidence codes: IEA electronic annotation

A dispersed and relatively uncompacted form of chromatin that is in a transcription-competent conformation.

Genes annotated directly: located in, IEA (6):
B9J08_002521, B9J08_005508, B9J08_001141, B9J08_003736, B9J08_002370, B9J08_000133

Identifier: GO:0000791
Synonyms: transcriptionally active chromatin
Parent terms: is a chromatin
